GO term: negative regulation of cellular respiration
Species: Gallus gallus
Database: Gene Ontology annotations
Description: Any process that stops, prevents or reduces the frequency, rate or extent of cellular respiration.
Identifier: GO:1901856
Synonyms: down regulation of cellular respiration; down regulation of oxidative metabolic process; down regulation of oxidative metabolism; down-regulation of cellular respiration; down-regulation of oxidative metabolic process; down-regulation of oxidative metabolism
Parent terms: is a negative regulation of metabolic process; is a regulation of cellular respiration
Regulates: negatively regulates cellular respiration
Child terms with annotated genes: negative regulation of oxidative phosphorylation (3)
Aspect: biological process
Evidence codes: IBA biological aspect of ancestor; IEA electronic annotation

Genes annotated directly (2):
- ETFRF1 (electron transfer flavoprotein regulatory factor 1): involved in, IBA
- TRAP1 (TNF receptor associated protein 1): involved in, IEA

Further genes annotated to more specific terms (2):
MLXIPL, PPIF
